congenital myopathy 1A
Homo sapiens, Rat Genome Database disease ontology annotations

A congenital myopathy that is characterized by muscle weakness primarily affecting the proximal muscles of the lower limbs beginning in infancy or early childhood, although later onset of symptoms has been reported and that has material basis in heterozygous mutation in the ryanodine receptor-1 gene (RYR1) on chromosome 19q13. Heterozygous mutation in the RYR1 gene also causes susceptibility to malignant hyperthermia-1 (MHS1), patients with CMYP1A are at risk for MHS. Biallelic mutations in the RYR1 gene cause autosomal recessive CMYP1B, which shows overlapping features, but is typically more severe.

Identifier: DOID:3529
Synonyms: autosomal dominant congenital myopathy 1A; CCD; CCO; central core disease; central core disease of muscle; central core diseases
Parent terms: is a autosomal dominant disease; is a autosomal recessive disease; is a congenital myopathy
Evidence codes: EXP inferred from experiment; IAGP association of genotype and phenotype; ISS sequence or structural similarity

Genes annotated directly (8):
- RYR1 (ryanodine receptor 1): EXP from CTD PMID:14570802; IAGP from ClinVar; IAGP from ClinVar PMID:10051009; 72 more | susceptibility, IAGP from OMIM
- LOC126862902: IAGP from ClinVar PMID:25741868
- POLE (DNA polymerase epsilon, catalytic subunit): IAGP from ClinVar PMID:24033266
- MYH7 (myosin heavy chain 7): IAGP from ClinVar PMID:15358028
- CYB5R3 (cytochrome b5 reductase 3): IAGP from ClinVar PMID:11159544; IAGP from ClinVar PMID:25741868
- ACTN2 (actinin alpha 2): IAGP from ClinVar PMID:25741868
- ATP13A4 (ATPase 13A4): IAGP from ClinVar PMID:25741868
- MEFV (MEFV innate immunity regulator, pyrin): IAGP from ClinVar PMID:25741868
